Organism: Homo sapiens
Source: Harmonizome dataset Roadmap Epigenomics Histone Modification Site Profiles (part 1 of 2)
Set type: histone modification site profile
Association: gene-histone modification site profile associations by modification of histone near gene in cell or tissue
Measurement: histone DNA-binding by ChIP-seq

Genes (5807):
A2M, AAAS, AAGAB, AAK1, AARS1, AARS2, AASDHPPT, AASS, AATF, ABAT, ABCA11P, ABCA15P, ABCA17P, ABCA3, ABCA5, ABCA6, ABCB10, ABCB7, ABCB9, ABCC4, ABCD2, ABCF2, ABHD1, ABHD11, ABHD12B,
ABHD17C, ABHD18, ABHD3, ABITRAM, ABL1, ABL2, ABRACL, ABRAXAS1, ABT1, ACACA, ACAD10, ACADL, ACADSB, ACAP2, ACBD3, ACBD5, ACBD6, ACE, ACER3, ACHE, ACKR3, ACO1, ACO2, ACOT1, ACOT11,
ACOT13, ACOT7, ACOT8, ACOT9, ACP1, ACP3, ACP5, ACP6, ACSF2, ACSF3, ACSL4, ACSS2, ACTA2, ACTL6A, ACTL6B, ACTN2, ACTR10, ACTR3, ACTR3C, ACTR6, ACVR1C, ACVR2B, ADAM11, ADAM22, ADAMTS10,
ADAMTS19, ADAMTS3, ADAMTS6, ADAMTS7, ADAMTSL1, ADAP2, ADAR, ADARB1, ADAT2, ADCK1, ADD2, ADGB, ADGRA3, ADGRB1, ADGRG6, ADGRV1, ADH5, ADIG, ADK, ADNP, ADNP2, ADPRM, ADRA2A, ADSS1, AFDN,
AFDN-DT, AFG1L, AFG2A, AFG3L2, AFTPH, AGBL2, AGBL3, AGBL4, AGK, AGL, AGMAT, AGO1, AGO3, AGPAT2, AGPAT5, AGPS, AGTPBP1, AGTR1, AHCTF1, AHI1, AHI1-DT, AHNAK2, AHSA2P, AIDA, AIG1,
AIMP1, AK7, AK8, AKAP11, AKAP13, AKAP17A, AKAP7, AKAP8, AKAP9, AKIP1, AKIRIN1, AKR1E2, AKR7A2, AKT1S1, AKTIP, ALDH16A1, ALDH1B1, ALDH1L2, ALDH3A1, ALDH5A1, ALDH6A1, ALG1, ALG10, ALG10B, ALG12,
ALG13, ALG14, ALG2, ALG3, ALG6, ALG8, ALKBH4, ALKBH6, ALS2, AMACR, AMDHD1, AMER2, AMIGO1, AMIGO2, ANAPC1, ANAPC11, ANAPC13, ANAPC4, ANAPC7, ANGEL2, ANGPTL5, ANKEF1, ANKHD1, ANKHD1-EIF4EBP3, ANKLE2,
ANKMY2, ANKRA2, ANKRD10, ANKRD11, ANKRD13C, ANKRD13C-DT, ANKRD17, ANKRD18DP, ANKRD20A5P, ANKRD24, ANKRD26, ANKRD27, ANKRD29, ANKRD31, ANKRD33, ANKRD33B, ANKRD36, ANKRD42, ANKRD45, ANKRD46, ANKRD49, ANKRD50, ANKRD53, ANKRD6, ANKS1A,
ANKS1B, ANKS3, ANKUB1, ANO10, ANO5, ANO6, ANP32B, ANTXR1, ANXA4, ANXA5, ANXA7, AOX1, AP1AR, AP1S2, AP1S3, AP2A1, AP3M1, AP3S1, AP3S2, AP4M1, AP5M1, AP5Z1, APAF1, APBA1, APBB2,
APEX2, API5, APIP, APOBEC2, APOBEC3B, APOBEC3C, APOBEC3F, APOC1P1, APOE, APOM, APOO, APOOL, AQP11, AQP3, AQP4, AQP4-AS1, AQR, ARB2A, AREL1, ARF4, ARF6, ARFGAP1, ARFGAP3, ARFGEF1, ARFIP1,
ARFIP2, ARHGAP12, ARHGAP15, ARHGAP19, ARHGAP19-SLIT1, ARHGAP22, ARHGAP26, ARHGDIA, ARHGEF18, ARHGEF25, ARHGEF28, ARHGEF3, ARHGEF39, ARID3B, ARID4A, ARID4B, ARIH1, ARIH2, ARIH2OS, ARK2C, ARK2N, ARL1, ARL11, ARL14EP, ARL15,
ARL16, ARL2, ARL2-SNX15, ARL3, ARL5C, ARL6, ARL6IP6, ARL8B, ARMC3, ARMC6, ARMC8, ARMC9, ARMH4, ARPC1B, ARPP19, ARRDC1, ARSA, ARSG, ARSK, AS3MT, ASAH2B, ASB1, ASB16, ASB7, ASCC1,
ASCC2, ASGR2, ASH1L, ASH2L, ASL, ASNSD1, ASPHD2, ASPM, ASPRV1, ASPSCR1, ASTE1, ASXL2, ATAD1, ATAD2B, ATAD3A, ATAD3B, ATAD5, ATF2, ATF6, ATF7IP2, ATG101, ATG12, ATG13, ATG14, ATG2A,
ATG2B, ATG3, ATG4A, ATG4D, ATG5, ATG9A, ATL2, ATOX1, ATP10D, ATP11A, ATP13A2, ATP1A3, ATP1B3, ATP2B2, ATP2B3, ATP2C1, ATP5F1A, ATP5F1C, ATP5MC1, ATP5MC2, ATP5MC3, ATP5ME, ATP5MK, ATP5PB, ATP6AP2,
ATP6V0A1, ATP6V0A2, ATP6V0E1, ATP6V1A, ATP6V1C1, ATP6V1D, ATP6V1E1, ATP6V1G2, ATP7A, ATP7B, ATP8B1, ATP9B, ATPAF1, ATPAF2, ATR, ATRAID, ATRIP, ATRN, ATRNL1, ATRX, ATXN1L, ATXN2L, ATXN7L1, AUP1, AURKA,
AURKAIP1, AVEN, AXIN1, AZGP1, AZI2, AZIN1, B3GALNT1, B3GALNT2, B3GALT4, B3GALT5-AS1, B3GAT3, B3GNT4, B4GALNT4, B4GALT6, B9D1, B9D2, BACE2, BACH2, BANF1, BANK1, BASP1-AS1, BATF2, BATF3, BAX, BAZ1B,
BBIP1, BBOF1, BBOX1, BBS1, BBS12, BBS4, BBS9, BCAM, BCAS2, BCAS4, BCAT2, BCCIP, BCDIN3D, BCKDHA, BCL2L12, BCL3, BCL9, BCLAF1, BCO1, BCO2, BCS1L, BDKRB2, BDNF-AS, BEND3, BEND5,
BEND6, BET1, BEX2, BFAR, BICC1, BICDL1, BICRAL, BIK, BIN2, BIRC5, BIRC6, BKGD, BLM, BLMH, BLOC1S1, BLOC1S1-RDH5, BLOC1S3, BLOC1S5, BLOC1S5-TXNDC5, BLTP2, BLTP3A, BLTP3B, BLZF1, BMAL1, BMAL2,
BMP2, BMP7, BMPER, BMS1, BMS1P4, BNC2, BOC, BOD1L1, BORA, BORCS7, BORCS7-ASMT, BPGM, BPHL, BPNT1, BRAP, BRCA1, BRCA2, BRCC3, BRD1, BRD10, BRD3OS, BRD7P3, BRD8, BRF2, BRIP1,
BRIX1, BRME1, BROX, BSDC1, BSN, BSN-DT, BST2, BTAF1, BTBD10, BTBD17, BTBD2, BTBD3, BTBD6, BTBD7, BTD, BTF3, BTN2A2, BTN2A3P, BTN3A1, BTN3A2, BTN3A3, BUB1, BUB1B, BUB3, BUD13,
BYSL, BZW1, BZW2, C10orf67, C10orf71, C10orf88, C10orf95, C11orf68, C12orf43, C12orf60, C14orf119, C15orf40, C16orf46, C16orf54, C16orf95, C19orf25, C19orf44, C19orf48P, C1D, C1GALT1C1, C1orf220, C1orf52, C1orf53, C1orf74, C1orf94,
C1QTNF2, C1R, C1RL, C1S, C22orf23, C2CD3, C2CD4B, C2CD4C, C2orf42, C2orf80, C3, C3orf52, C3orf70, C3orf80, C4orf36, C4orf46, C5orf22, C5orf34, C5orf63, C6orf120, C6orf52, C7orf57, C8orf33, C8orf48, C8orf76,
C9orf40, C9orf72, C9orf78, CA11, CA13, CA3, CA5B, CA8, CAB39L, CABIN1, CABYR, CACHD1, CACNA1A, CACNA1G, CACNA2D1, CACNA2D2, CACNB1, CACNB3, CACNB4, CACNG2, CACNG3, CACYBP, CAGE1, CALCOCO2, CALCRL,
CALR3, CALU, CALY, CAMK1D, CAMK2D, CAMK2N2, CAMK4, CAMKMT, CAMSAP1, CAMSAP2, CAMSAP3, CAMTA1, CAND1, CANX, CAP1, CAP2, CAPN5, CAPN7, CAPNS1, CAPS, CAPS2, CAPZA1, CARD8-AS1, CARF, CARMIL1,
CARS1, CASC2, CASK, CASP12, CASP4, CASP6, CASP8, CASP8AP2, CAT, CATSPER2P1, CATSPERE, CATSPERZ, CBFA2T2, CBL, CBR3, CBR4, CBX2, CBX3P2, CBX8, CBY1, CC2D1A, CC2D2A, CC2D2B, CCAR1, CCAR2,
CCDC112, CCDC124, CCDC13, CCDC136, CCDC137, CCDC138, CCDC14, CCDC144BP, CCDC15, CCDC150, CCDC152, CCDC157, CCDC167, CCDC169, CCDC169-SOHLH2, CCDC170, CCDC171, CCDC174, CCDC175, CCDC178, CCDC180, CCDC183, CCDC184, CCDC191, CCDC22,
CCDC25, CCDC28B, CCDC3, CCDC34, CCDC38, CCDC39, CCDC43, CCDC62, CCDC66, CCDC71L, CCDC77, CCDC82, CCDC83, CCDC85B, CCDC87, CCDC89, CCDC93, CCKBR, CCN3, CCN5, CCNA1, CCNA2, CCNB1, CCNB2, CCND1,
CCND2, CCNE1, CCNF, CCNG2, CCNJ, CCNK, CCNL1, CCNT1, CCNT2, CCPG1, CCR10, CCR5, CCRL2, CCS, CCSER1, CCSER2, CCT2, CCT3, CCT4, CCT5, CCT6A, CCT6A2P, CCT6B, CCT7, CCZ1B,
CD101, CD109, CD164, CD1D, CD226, CD24, CD244, CD274, CD2AP, CD300C, CD37, CD38, CD40, CD58, CD69, CD99L2, CD99P1, CDA, CDADC1, CDAN1, CDC123, CDC23, CDC25A, CDC25C, CDC27,
CDC37L1, CDC42BPA, CDC42BPB, CDC42SE1, CDC42SE2, CDC6, CDC7, CDC73, CDCA4, CDCA5, CDCA7, CDCP2, CDH18, CDH19, CDH23, CDH24, CDH6, CDIN1, CDK1, CDK10, CDK11A, CDK11B, CDK16, CDK2, CDK5RAP1,
CDK5RAP3, CDK7, CDK8, CDK9, CDKAL1, CDKL2, CDKL3, CDKL5, CDKN2A, CDKN2AIP, CDKN2B, CDKN2B-AS1, CDKN3, CDON, CDPF1, CDR2, CDR2L, CDS1, CDYL2, CEACAM1, CEBPZ, CECR2, CECR3, CECR7, CENATAC,
CENPA, CENPC, CENPE, CENPF, CENPH, CENPK, CENPL, CENPP, CENPQ, CENPS, CENPS-CORT, CENPU, CENPW, CEP112, CEP120, CEP131, CEP135, CEP152, CEP162, CEP19, CEP192, CEP20, CEP250, CEP290, CEP295,
CEP41, CEP43, CEP44, CEP55, CEP70, CEP72, CEP76, CEP78, CEP83, CEP85L, CEP89, CEPT1, CERKL, CERS5, CERS6, CERT1, CES5A, CETN4P, CFAP119, CFAP126, CFAP161, CFAP206, CFAP20DC, CFAP210, CFAP221,
CFAP263, CFAP298, CFAP300, CFAP36, CFAP44, CFAP46, CFAP57, CFAP61, CFAP65, CFAP69, CFAP73, CFAP91, CFAP92, CFL1P1, CFL2, CFLAR-AS1, CGN, CGRRF1, CH25H, CHAC1, CHAC2, CHAF1A, CHAF1B, CHAMP1, CHCHD1,
CHCHD10, CHCHD2, CHCHD3, CHCHD6, CHCHD7, CHCT1, CHD5, CHD6, CHEK1, CHERP, CHFR, CHIC2, CHKA, CHL1, CHLSN, CHM, CHMP1A, CHMP1B, CHMP2B, CHN1, CHRM1, CHRNA5, CHRNA7, CHRNB2, CHRND,
CHST13, CHST14, CHSY3, CHTF18, CHUK, CHURC1, CHURC1-FNTB, CIAO2B, CIAO3, CIAPIN1, CIB2, CIBAR1, CIBAR1-DT, CIDEB, CIDECP1, CIMAP3, CIMIP2B, CIMIP5, CIMIP6, CIRSR, CISD2, CIT, CITED1, CITED2, CIZ1,
CKAP2, CKAP2L, CKAP4, CKS2, CLASP1, CLCC1, CLCN5, CLCN7, CLDN1, CLDN20, CLEC11A, CLEC4A, CLGN, CLHC1, CLINT1, CLIP1, CLIP3, CLN5, CLNS1A, CLOCK, CLP1, CLPB, CLPTM1L, CLSPN, CLSTN1,
CLSTN2, CLUHP3, CLYBL, CMAHP, CMAS, CMC1, CMC2, CMC4, CMPK1, CMSS1, CMTM6, CMTM7, CMTM8, CMTR1, CMYA5, CNEP1R1, CNIH4, CNKSR2, CNKSR3, CNOT1, CNOT10, CNOT11, CNOT3, CNOT4, CNOT6L,
CNOT7, CNOT9, CNPY4, CNST, CNTLN, CNTNAP2, COA1, COA4, COA5, COA6, COG1, COG3, COG6, COG7, COL11A1, COL1A2, COL27A1, COL4A5, COL4A6, COL5A2, COL8A1, COMMD1, COMMD10, COMMD2, COMMD3,
COMMD3-BMI1, COMMD4, COMMD6, COMMD8, COPB1, COPB2, COPE, COPG1, COPG2, COPS2, COPS3, COPS4, COPS6, COPS8, COPZ1, COQ10B, COQ2, COQ3, COQ5, COQ7, COQ9, CORO2A, COX10, COX11, COX15,
COX16, COX17, COX19, COX4I1, COX5A, COX6A1, COX6A2, COX7A2, COX7A2L, CPAP, CPD, CPEB3, CPLANE1, CPLANE2, CPM, CPNE6, CPNE8, CPSF2, CPSF4, CPSF7, CR1, CR1L, CRABP2, CRACR2A, CRAT,
CRCP, CRELD2, CREM, CRHBP, CRIPT, CRK, CRLS1, CROT, CRPPA, CRTAC1, CRTC1, CRY1, CRYBB2P1, CRYZ, CSAD, CSDE1, CSF2RB, CSGALNACT2, CSMD2, CSNK1G1, CSNK1G2, CSNK1G3, CSNK2A2, CSPG4, CSPP1,
CSRNP2, CSRP2, CSTF1, CSTF2, CSTF2T, CSTF3, CSTPP1, CTC1, CTDP1, CTDSPL2, CTH, CTHRC1, CTNNA1, CTNNAL1, CTNNBIP1, CTNNBL1, CTNND2, CTNS, CTR9, CTRB1, CTSF, CTTNBP2NL, CTU1, CTXN2, CUL2,
CUL4A, CUTC, CUX1, CWC15, CWC22, CWC25, CWC27, CWF19L1, CWF19L2, CXCL12, CXCL2, CXCL3, CXCR4, CXorf58, CYB5A, CYB5R5, CYBA, CYBRD1, CYC1, CYCS, CYFIP1, CYP1A1, CYP1B1, CYP2J2, CYP2R1,
CYP2S1, CYP2U1, CYP39A1, CYP4F11, CYP4F24P, CYSLTR1, CYTH2, DACH2, DACT1, DACT3, DANCR, DAND5, DAP, DAP3, DAPK3, DAPP1, DARS1, DARS2, DBF4, DBF4B, DBIL5P, DBR1, DBT, DCAF1, DCAF10,
DCAF15, DCAF16, DCAF4, DCAF5, DCAF6, DCAF7, DCBLD1, DCBLD2, DCDC1, DCHS1, DCLRE1C, DCP1A, DCP1B, DCP2, DCTD, DCTN3, DCTN4, DCTN5, DCTN6, DCTPP1, DCUN1D1, DCUN1D5, DCXR, DDB1, DDI2,
DDIT4L, DDX1, DDX10, DDX11, DDX11L2, DDX12P, DDX17, DDX18, DDX19A, DDX19B, DDX21, DDX23, DDX31, DDX3X, DDX49, DDX5, DDX50, DDX52, DDX54, DDX55, DDX59, DDX6, DDX60L, DEDD, DEFB113,
DELE1, DENND10, DENND10P1, DENND1B, DENND1C, DENND2B, DENND2C, DENND5B, DENND6B, DEPDC1, DEPDC1B, DEPDC5, DEPDC7, DERA, DERL1, DERL2, DESI1, DET1, DFFA, DGAT1, DGAT2, DGCR2, DGCR6L, DGKG, DHDDS,
DHDH, DHFR, DHFR2, DHPS, DHRS11, DHRS12, DHRS4, DHRS4L1, DHRS4L2, DHRS7, DHRS7B, DHX29, DHX30, DHX34, DHX35, DHX36, DHX37, DHX57, DHX8, DIMT1, DIPK1C, DIS3, DIS3L, DIS3L2, DISP1,
DISP2, DKC1, DKFZP434A062, DKK1, DLAT, DLD, DLEU1, DLEU7, DLG1, DLGAP5, DMAC2, DMAC2L, DMRTA2, DMWD, DMXL1, DMXL2, DNA2, DNAAF10, DNAAF11, DNAAF4-CCPG1, DNAAF8, DNAAF9, DNAH14, DNAH6, DNAH7,
DNAI2, DNAI3, DNAJA1, DNAJA2, DNAJA3, DNAJB4, DNAJB9, DNAJC1, DNAJC10, DNAJC11, DNAJC12, DNAJC13, DNAJC15, DNAJC18, DNAJC19, DNAJC21, DNAJC24, DNAJC25, DNAJC25-GNG10, DNAJC27, DNAJC27-AS1, DNAJC28, DNAJC3, DNAJC30, DNAJC9,
DNAJC9-AS1, DNAL1, DNAL4, DNASE1L1, DNASE2, DNER, DNMBP, DNMT3B, DNPH1, DNTTIP2, DOCK11, DOCK2, DOCK8, DOCK9, DOK1, DOK5, DOLK, DOLPP1, DONSON, DORIP1, DPCD, DPH3, DPH5, DPH6, DPM1,
DPM3, DPP3, DPP6, DPP7, DPP8, DPY19L2, DPY19L2P2, DPY19L2P4, DPY19L4, DPY30, DRAM1, DRAM2, DRAP1, DRC7, DRC9, DRD1, DRG1, DROSHA, DSCC1, DSTYK, DTL, DTNB, DTWD2, DTX2, DTX3L,
DTYMK, DUOX1, DUS1L, DUS2, DUS3L, DUS4L, DUSP11, DUSP14, DUSP18, DUSP2, DUSP23, DUT, DYNC1I1, DYNC1LI1, DYNC2H1, DYNC2I1, DYNC2I2, DYNC2LI1, DYNLRB2, DYNLT2, DYNLT2B, DYNLT5, DYRK3, DZANK1, E2F5,
E2F7, EAF1, EAF2, EBAG9, EBF2, EBI3, EBNA1BP2, EBP, EBPL, ECD, ECHDC1, ECHDC3, ECI1, ECI2, ECM2, ECPAS, ECRG4, ECSIT, EDA, EDC3, EDEM1, EDEM3, EEA1, EED, EEF1A2,
EEF1AKMT1, EEF1AKMT2, EEF1AKMT3, EEF1B2, EEF1DP3, EEF1E1, EEF1E1-BLOC1S5, EEF2, EEF2KMT, EEFSEC, EFCAB10, EFCAB12, EFCAB13, EFCAB6, EFCAB7, EFHC1, EFHD1, EFL1, EFNA1, EFNA5, EFNB3, EGFEM1P, EGR1, EGR3, EGR4,
EHF, EHHADH, EHMT1, EID1, EID3, EIF1AD, EIF1AX, EIF1AY, EIF2A, EIF2AK1, EIF2AK2, EIF2AK3, EIF2AK4, EIF2B1, EIF2B2, EIF2S1, EIF2S3, EIF3B, EIF3D, EIF3E, EIF3F, EIF3G, EIF3K, EIF4A3, EIF4B,
EIF4E1B, EIF4E2, EIF5A2, EIF5B, EIF6, ELAC1, ELAC2, ELAVL1, ELAVL4, ELK1, ELL, ELMOD2, ELMOD3, ELOA, ELOB, ELOC, ELOF1, ELOVL3, ELOVL4, ELP1, ELP2, ELP3, ELP4, EMB, EMBP1,
EMC3, EMC4, EMC8, EME1, EME2, EML1, EML6, EMSY, ENDOV, ENGASE, ENO4, ENOX2, ENPEP, ENPP4, ENTPD3, ENTPD5, ENTPD7, ENTR1, ENTREP2, ENY2, EP400, EPB41, EPB41L4A, EPB41L4A-AS1, EPB41L5,
EPC2, EPCAM, EPG5, EPHA10, EPHA3, EPHA6, EPM2A, EPRS1, EPS15, ERAL1, ERAP2, ERBB2, ERC2, ERCC1, ERCC2, ERCC4, ERCC6, ERCC6L2, ERCC6L2-AS1, ERCC8, ERGIC2, ERGIC3, ERH, ERI1, ERI2,
ERICH3, ERICH5, ERLIN1, ERMAP, ERMARD, ERN1, ERO1A, ERO1B, ERP44, ERV3-1, ERVK13-1, ESCO1, ESD, ESPL1, ESPNL, ESR2, ESRRA, ESS2, ETAA1, ETF1, ETFA, ETFDH, ETV3, ETV5, EVA1B,
EVA1C, EVC, EXD2, EXO1, EXO5, EXOC1, EXOC2, EXOC4, EXOC5, EXOC7, EXOC8, EXOSC1, EXOSC10, EXOSC3, EXOSC6, EXOSC7, EXOSC9, EXTL3, EZH2, F2R, FAABTP, FAAP100, FABP6, FABP7, FAF1,
FAF2, FAH, FAHD2A, FAHD2B, FAIM, FAM110B, FAM110C, FAM110D, FAM111B, FAM114A2, FAM117B, FAM120A2P, FAM120B, FAM120C, FAM135A, FAM13A, FAM149A, FAM149B1, FAM151B, FAM153CP, FAM156A, FAM161A, FAM161B, FAM162A, FAM162B,
FAM168A, FAM168B, FAM174A, FAM184B, FAM201A, FAM204A, FAM20A, FAM217B, FAM218A, FAM220A, FAM222B, FAM225B, FAM229B, FAM234A, FAM234B, FAM241B, FAM24B, FAM24B-CUZD1, FAM32A, FAM3C, FAM47E-STBD1, FAM66B, FAM76A, FAM76B, FAM81A,
FAM86C1P, FAM86C2P, FAM86DP, FAM86EP, FAM86FP, FAM89A, FAM91A1, FANCA, FANCD2, FANCF, FANCG, FARS2, FARSB, FASTKD2, FASTKD3, FAT4, FAXC, FBF1, FBH1, FBL, FBLN7, FBN1, FBN2, FBXL18, FBXL19-AS1,
FBXL2, FBXL20, FBXL5, FBXL6, FBXL9P, FBXO10, FBXO15, FBXO16, FBXO17, FBXO22, FBXO25, FBXO3, FBXO30, FBXO31, FBXO33, FBXO38, FBXO4, FBXO42, FBXO45, FBXO46, FBXO47, FBXO48, FBXO5, FBXW2, FBXW4,
FBXW8, FCF1, FCHO2, FCHSD1, FCN3, FCRLA, FCSK, FDX2, FDXACB1, FDXR, FEM1A, FERMT1, FERMT2, FERMT3, FERRY3, FGD6, FGF1, FGF12, FGF14-IT1, FGF5, FGF7, FGGY, FH, FHIP1A, FHIP1B,
FHOD3, FIBCD1, FIGNL1, FIP1L1, FJX1, FKBP11, FKBP15, FKBP3, FKTN, FLJ16779, FLJ22184, FLJ30679, FLJ36777, FLNA, FLVCR1, FLVCR1-DT, FLVCR2, FLYWCH2, FMN1, FMO4, FMO5, FMR1, FNBP1L, FNBP4, FNDC3A,
FNIP1, FNTA, FOLH1, FOXD1, FOXK2, FOXO4, FOXP4, FOXRED1, FOXRED2, FPR1, FRA10AC1, FRAS1, FREM2, FRG1, FRG1BP, FRK, FRMD3, FRMPD1, FRMPD4, FRRS1L, FRS3, FRZB, FSAF1, FSBP, FSD1,
FST, FSTL5, FTCDNL1, FTO, FTSJ3, FUBP3, FUCA1, FUCA2, FUOM, FUT9, FYRD1, FYTTD1, FZD2, FZD7, G0S2, G2E3, G3BP1, G6PD, GABRA2, GABRA3, GABRG1, GADD45A, GALK1, GALK2, GALM,
GALNT11, GALNT12, GALNT13, GALNT18, GALNT3, GALNT4, GALNT5, GALNTL6, GANAB, GANC, GAR1, GARRE1, GART, GAS1, GAS2, GAS2L3, GAS7, GATAD1, GATAD2A, GATB, GATC, GBGT1, GBP4, GCC2, GCFC2,
GCH1, GCLM, GCOM1, GDAP2, GDF5, GDI1, GDPD5, GEMIN4, GEMIN6, GEN1, GFM1, GFM2, GFOD2, GFPT1, GGCT, GGCX, GGH, GGPS1, GGT5, GHITM, GHR, GHRL, GHRLOS, GID4, GIMAP7,
GIMAP8, GIN1, GINM1, GINS1, GINS2, GINS4, GIPC1, GIPC2, GJA4, GJB2, GJC3, GK, GKAP1, GLA, GLB1L3, GLDC, GLMN, GLMP, GLO1, GLOD4, GLRA3, GLRB, GLRX, GLS, GLT8D1,
GLT8D2, GLYCTK, GLYR1, GM2A, GMCL1, GMDS, GMEB1, GMEB2, GMFB, GMNN, GMPPA, GMPPB, GNA14, GNAS-AS1, GNB1, GNB4, GNG12, GNG2, GNG5, GNL2, GNL3, GNL3L, GNPAT, GNPDA1, GNPNAT1,
GNPTG, GNRHR2, GOLGA1, GOLGA2, GOLGA3, GOLGA4, GOLGA5, GOLGA8A, GOLGB1, GOLM2, GOLPH3L, GOLT1B, GON7, GOPC, GORAB, GOSR1, GOSR2, GOT1, GPALPP1, GPAM, GPAT3, GPAT4, GPATCH1, GPATCH11, GPATCH2,
GPATCH2L, GPATCH3, GPATCH4, GPBP1L1, GPC2, GPC4, GPER1, GPHA2, GPHRB, GPKOW, GPN3, GPR135, GPR150, GPR153, GPR157, GPR161, GPR17, GPR176, GPR21, GPR27, GPR3, GPR39, GPR63, GPR88, GPRASP3,
GPS1, GPSM1, GPX3, GRB14, GREB1, GREB1L, GREM1, GREM2, GRHL1, GRIK1-AS1, GRIK3, GRIPAP1, GRK4, GRM8, GRPEL1, GRPEL2, GRSF1, GRTP1, GRWD1, GSDMD, GSPT2, GSTCD, GSTM4, GSTM5, GSTP1,
GTF2A2, GTF2B, GTF2E1, GTF2E2, GTF2F1, GTF2F2, GTF2H1, GTF2H2C, GTF2H2C_2, GTF2H3, GTF2H5, GTF3C3, GTF3C4, GTF3C5, GTF3C6, GTPBP10, GTPBP2, GUCD1, GUF1, GUSB, GUSBP1, GUSBP4, GUSBP5, GXYLT1, GYG1,
GYG2, H1-0, H2AC11, H2AC14, H2AC15, H2AC16, H2AC17, H2AC20, H2AC25, H2BC10, H2BC11, H2BC12, H2BC14, H2BC17, H2BC18, H2BC21, H2BC26, H2BC6, H2BP1, H3-3A, H3C12, H3C7, H3P6, H4C1, H4C13,
H4C8, H6PD, HAAO, HACD1, HACD4, HACE1, HAP1, HAR1B, HARBI1, HARS2, HASPIN, HAUS1, HAUS5, HAUS6, HBS1L, HCAR1, HCFC2, HCG11, HCG18, HCK, HDAC2, HDAC9, HDDC2, HDDC3, HDGFL3,
HDHD5-AS1, HDIP1, HDLBP, HDX, HEATR1, HEATR5A, HEATR5B, HECTD1, HECTD2, HECTD3, HECTD4, HELB, HELLS, HELQ, HELZ, HELZ2, HENMT1, HERC5, HERC6, HES1, HES5, HEXA, HFM1, HGF, HGS,
HHIPL1, HIBADH, HIGD1A, HIGD1B, HIGD2A, HIGD2B, HIKESHI, HINFP, HIP1, HIRIP3, HIVEP2, HJURP, HLA-L, HLCS, HLTF, HLX, HMCES, HMCN1, HMG20B, HMGA1, HMGB3, HMGCL, HMGCLL1, HMGCR, HMGCS1,
HMGN1, HMGXB3, HMSD, HNRNPA0, HNRNPA1L2, HNRNPC, HNRNPD, HNRNPH2, HNRNPUL2, HNRNPUL2-BSCL2, HOGA1, HOMER2, HOMER3, HOOK1, HOPX, HOXB7, HPDL, HPF1, HPRT1, HPS5, HR, HROB, HS2ST1, HS3ST2, HS6ST3,
HSBP1L1, HSD11B1L, HSD17B11, HSD17B12, HSD17B14, HSD17B7, HSD17B7P2, HSD3B7, HSDL1, HSDL2, HSF1, HSP90B1, HSPA4, HSPA6, HSPB2, HSPB2-C11orf52, HSPB7, HSPBP1, HSPD1, HSPH1, HTATSF1, HTR1B, HTR2A, HTR7, HTT,
HTT-AS, HUS1, HYAL3, HYDIN, HYKK, IARS1, IARS2, ICAM1, ICAM2, ICE1, IDE, IDH3A, IDH3B, IDI2-AS1, IDNK, IDS, IDUA, IFIT1, IFNLR1, IFRD1, IFT172, IFT22, IFT27, IFT38, IFT52,
IFT54, IFT56, IFT70A, IFT70B, IFT74, IFT80, IFT88, IFTAP, IGBP1, IGF1R, IGFBP3, IGFBP6, IGSF1, IK, IKBKB, IKBKG, IKZF5, IL10RA, IL12A, IL15, IL21R, IL3RA, ILF2, ILRUN, IMMP1L,
IMPA1, IMPA2, IMPACT, INAVA, INCENP, INF2, ING2, ING3, ING4, ING5, INGX, INKA2, INO80, INO80C, INO80D, INO80E, INPP1, INPP4B, INPP5B, INPP5D, INSM2, INSR, INSYN2A, INTS10, INTS12,
INTS14, INTS15, INTS3, INTS4, INTS5, INTS6, INTS7, INTS8, INVS, IP6K1, IPMK, IPO11, IPO7, IQCB1, IQGAP2, IRAK1BP1, IRAK3, IRAK4, IREB2, IRF2BP1, IRF6, IRGQ, IRS4, IRX2, ISCA2,
ISOC1, ISY1, ISY1-RAB43, ISYNA1, ITGA1, ITGA8, ITGAL, ITGB1, ITGB1BP1, ITGB3, ITGB3BP, ITIH5, ITPR3, ITPRIPL1, IVNS1ABP, IWS1, IZUMO1, JAGN1, JAK1, JMJD1C, JMJD4, JMJD7, JMJD7-PLA2G4B, JPH1, JPH2,
JPT1, JPX, JRKL, JUP, KANK1, KANK2, KAT5, KAT7, KATNA1, KATNAL1, KATNAL2, KATNB1, KATNBL1, KBTBD11, KBTBD4, KBTBD6, KBTBD7, KBTBD8, KCNA1, KCNAB3, KCNB2, KCNC1, KCND1, KCND2, KCND3,
KCNE3, KCNG3, KCNH3, KCNH7, KCNH8, KCNIP2, KCNJ11, KCNJ4, KCNJ5, KCNJ5-AS1, KCNJ8, KCNK13, KCNK3, KCNK5, KCNK6, KCNK7, KCNMB2, KCNN2, KCNQ5, KCNS2, KCNV1, KCTD15, KCTD17, KCTD18, KCTD21,
KCTD9, KDM2A, KDM3B, KDM4D, KDM5D, KDM6B, KDM7A, KDR, KDSR, KGD4, KHDC1, KHDC4, KHDRBS1, KHDRBS2, KHSRP, KIAA0040, KIAA0319, KIAA0513, KIAA0825, KIAA1143, KIAA1217, KIAA1328, KIAA1549, KIAA1586, KIAA1614,
KICS2, KIF14, KIF15, KIF16B, KIF18B, KIF20A, KIF20B, KIF22, KIF23, KIF26B, KIF27, KIF2C, KIF3B, KIF4A, KIF7, KIFAP3, KIN, KIRREL2, KL, KLC1, KLF8, KLHDC1, KLHDC2, KLHDC3, KLHDC4,
KLHL12, KLHL20, KLHL22, KLHL23, KLHL26, KLHL27, KLHL33, KLHL35, KMO, KMT2C, KMT2E, KMT5A, KMT5B, KMT5C, KPNA2, KPNA3, KPNA4, KPNA5, KRABD1, KRABD4, KRAS, KRT10-AS1, KRT222, KRT83, KSR2,
KTN1, KTN1-AS1, KXD1, KY, KYNU, L2HGDH, L3MBTL1, LACTB, LACTB2, LAMA2, LAMA3, LAMB2, LAMC1, LAMP1, LAMP3, LAMTOR2, LAMTOR3, LAMTOR4, LANCL2, LAPTM4B, LARP1B, LARS1, LARS2, LAS1L, LATS1,
LATS2, LCA5, LCLAT1, LCOR, LCORL, LDAF1, LDAH, LDHB, LDLR, LEKR1, LENG1, LENG9, LEO1, LEPR, LEPROT, LEPROTL1, LETMD1, LGALSL, LGI2, LGMN, LHFPL3, LHPP, LIAT1, LIG1, LIG3,
LILRA2, LILRB1, LIMA1, LIMD1, LIN7A, LIN7C, LIN9, LINC00028, LINC00102, LINC00235, LINC00240, LINC00265, LINC00323, LINC00339, LINC00467, LINC00469, LINC00473, LINC00486, LINC00526, LINC00574, LINC00612, LINC00652, LINC01465, LINC01547, LINC01550,
LINC01554, LINC02393, LINC02693, LINC02716, LINC02817, LINC02872, LINC02897, LINC03042, LINGO1, LINS1, LIPG, LIPT2, LLPH, LMAN2L, LMBRD1, LMF1, LMF2, LMNTD1, LMNTD2, LNP1, LNPK, LOC100128288, LOC100128398, LOC100128531, LOC100129034,
LOC100129361, LOC100129534, LOC100129917, LOC100130451, LOC100130691, LOC100130950, LOC100130987, LOC100131347, LOC100132352, LOC100133091, LOC100134368, LOC100134868, LOC100268168, LOC100270746, LOC100270804, LOC100271832, LOC100272217, LOC100287015, LOC100287944, LOC100288069, LOC100288181, LOC100288842, LOC100288846, LOC100288911, LOC100288974,
LOC100289230, LOC100289361, LOC100289495, LOC100289561, LOC100289650, LOC100294362, LOC100379224, LOC100499484, LOC100499489, LOC100505715, LOC100505835, LOC100506023, LOC100506083, LOC100506207, LOC100506472, LOC100507053, LOC100507250, LOC100507462, LOC100507501, LOC100507564, LOC100630923, LOC148413, LOC148709, LOC151475, LOC151484,
LOC220729, LOC257396, LOC283683, LOC283922, LOC284648, LOC285074, LOC286059, LOC286189, LOC339529, LOC339807, LOC344967, LOC389705, LOC391322, LOC399815, LOC400548, LOC400927, LOC439994, LOC440028, LOC440461, LOC440600, LOC441242, LOC441666, LOC554206, LOC554223, LOC642846,
LOC642852, LOC643387, LOC644554, LOC645166, LOC645513, LOC646626, LOC646762, LOC647323, LOC653653, LOC654342, LOC728024, LOC728392, LOC728613, LOC728730, LOC728743, LOC728752, LOC728819, LOC729609, LOC730101, LOC730102, LOC81691, LOC91450, LONRF1, LOXL4, LPCAT3,
LPCAT4, LRBA, LRCH3, LRFN5, LRGUK, LRIF1, LRIG2, LRP10, LRP12, LRP1B, LRP2, LRP3, LRPAP1, LRR1, LRRC20, LRRC25, LRRC27, LRRC34, LRRC40, LRRC45, LRRC46, LRRC47, LRRC49, LRRC58, LRRC75A,
LRRC75B, LRRFIP1, LRRIQ1, LRWD1, LSM1, LSM10, LSM3, LSM4, LTA4H, LTAP1, LTB4R, LTBP2, LTC4S, LTO1, LTV1, LUC7L, LUZP2, LY6S-AS1, LYAR, LYPD6, LYPD6B, LYPLA1, LYRM2, LYRM4, LYRM7,
LYRM9, LYSMD3, LYSMD4, LZTFL1, MACF1, MACROD1, MACROD2, MAD2L1BP, MAEA, MAF1, MAGED1, MAGEE2, MAGEH1, MAGEL2, MAGI3, MAGOH, MAGOHB, MAIP1, MAK, MAK16, MALSU1, MALT1, MAML1, MAN2C1, MANBAL,
MANEA, MANEAL, MANSC1, MAOA, MAP1LC3B2, MAP2, MAP2K5, MAP2K6, MAP2K7, MAP3K10, MAP3K13, MAP3K21, MAP3K9, MAP4K3, MAPK10, MAPK11, MAPK1IP1L, MAPK3, MAPKAP1, MAPKAPK2, MAPKAPK5, MAPKAPK5-AS1, MAPKBP1, MARCHF1, MARCHF2,
MARCHF4, MARCHF6, MARCHF7, MARCHF8, MARCKS, MARF1, MARK1, MARVELD1, MARVELD2, MASP1, MAST1, MAST2, MASTL, MATK, MATN2, MATN3, MAU2, MAX, MB21D2, MBD2, MBLAC1, MBNL3, MBOAT1, MBTD1, MBTPS1,
MCCC1, MCCC2, MCEE, MCFD2, MCM3, MCM4, MCM5, MCM6, MCM8, MCMBP, MCMDC2, MCPH1, MCRIP1, MCTS2, MCUR1, MDGA1, MDGA2, MDH1B, MDH2, MDK, MDM2, MDM4, ME1, ME2, MEA1,
MEAF6, MEAK7, MECR, MED10, MED11, MED12, MED12L, MED13, MED13L, MED14, MED18, MED19, MED20, MED23, MED26, MED28, MED30, MED31, MED4, MED6, MED7, MED9, MEF2A, MEG3, MEIS3,
MELK, MELTF-AS1, MEOX2, METAP1, METAP1D, METAP2, METTL1, METTL13, METTL14, METTL18, METTL22, METTL23, METTL25, METTL26, METTL2A, METTL2B, METTL3, METTL4, METTL6, METTL8, METTL9, MEX3B, MFAP3, MFN1, MFN2,
MFSD1, MGAT4A, MGC2889, MGC45800, MGC72080, MGME1, MGMT, MIB1, MIB2, MICAL3, MICOS10, MICOS10-NBL1, MICOS13, MICU1, MICU2, MICU3, MIDEAS, MIEN1, MIGA1, MIMS1, MINDY3, MINDY4, MIOS, MIPEP, MIPOL1,
MIR100HG, MIR1231, MIR1243, MIR1248, MIR1258, MIR1266, MIR1276, MIR1292, MIR132, MIR1470, MIR155, MIR155HG, MIR1908, MIR193B, MIR195, MIR199A1, MIR210HG, MIR223, MIR22HG, MIR23A, MIR23AHG, MIR24-2, MIR27A, MIR3178, MIR3184,
MIR3197, MIR320A, MIR330, MIR340, MIR34B, MIR34C, MIR3613, MIR3618, MIR3652, MIR3655, MIR3667HG, MIR3925, MIR423, MIR4254, MIR4256, MIR4309, MIR4442, MIR4449, MIR4453, MIR4453HG, MIR4479, MIR4521, MIR4523, MIR4634, MIR4665,
MIR4669, MIR4683, MIR4707, MIR4733, MIR4741, MIR4754, MIR4757, MIR4784, MIR4804, MIR484, MIR497, MIR564, MIR570, MIR589, MIR601, MIR647, MIR802, MIR885, MIRLET7A1, MIS18A, MIS18BP1, MITD1, MKKS, MKRN2, MKS1,
MLF1, MLF2, MMAA, MMADHC, MMGT1, MMP16, MMP2, MMP24, MMS19, MMS22L, MMUT, MNS1, MOB4, MOCOS, MOCS2, MOGAT1, MOGS, MON1B, MORN1, MORN2, MOSMO, MOSPD1, MOV10, MOXD1, MPHOSPH10

Set: H3K27ac_Brain Hippocampus Middle
